ZBTB47 (zinc finger and BTB domain containing 47)
Homo sapiens, ChEA3 tissue library, all tissues

Content: genes co-expressed with the factor in samples of this tissue

Co-expressed genes (300):
KIF1C, AP2A1, GOLGA6L2, SYNPO, RP11-578F21.4, MYH7B, GOLGA6D, RP11-566K19.5, BPIFA3, GOLGA6L7, MAP4, SORBS3, SHISA4, RP11-483E23.2, GARIN5B, TBATA, RP11-404K5.2, GOLGA6L22, TBC1D3B, SNTA1, C3orf22, ZCCHC24, TMCO5B, ZDHHC19, GOLGA2P6,
SPZ1, TBC1D28, RAB11FIP5, GOLGA6L17P, GOLGA6B, FAM153A, SPATA31F1, OR2H1, SMCP, UBL4B, HSPB6, MROH5, LELP1, TTLL8, TEX44, TSKS, ACTL7B, STYXL2, SLC6A10P, RP11-104H15.12, SPATA31D5P, NFIX, KIF2B, CCDC188, SPATA3,
H1-7, FAM187B, RP11-613H2.1, GOLGA6L6, TSSK6, PRR30, OR7E156P, RP11-457D20.2, DRICH1, CORO6, TESK1, RNF151, GOLGA6L10, SPATA31E1, TOM1L2, PPP1R2C, GOLGA6L5P, CCDC54, JPH2, TCP11, PCSK4, SRRM5, SPPL2C, NRAP, TMEM191A,
SPEM2, CAPZA3, AC130709.1, CIMAP1D, RTP5, TNP1, SPATA31D1, GARIN3, PRM2, HDAC11, C20orf141, C10orf62, FHL1, C20orf173, PRM1, LMOD2, LRTM3, TCAP, TBC1D3F, DNAJB8, ACSBG2, SPEG, UBQLN3, HOMER2P2, FSCB,
GARIN6, TMEM31, CAMTA2, SCN4A, DUSP21, ODF1, RP11-360D2.1, ACTN2, TMEM191C, TPM2, CCDC185, BOD1L2, HMGB4, TNNC1, CABS1, RP11-100G15.12, CHD5, MYOM2, GOLGA8F, RNF133, OBSCN, AKAP1, HHATL, SMKR1, RP11-526D8.7,
CALR3, PGK2, C10orf120, NEFHP1, TXNDC2, DYRK1B, GARIN1B, TRIM54, RP11-114H24.2, NDRG2, LDB3, MYPN, CFAP144P1, PGAM2, TPD52L3, HSPB8, OGDH, MTSS2, DHRS7C, EVX1, RP11-1379J22.7, TRIM17, FYCO1, ATP2A2, MYOM1,
CAND2, RP11-798K23.3, PDE4DIP, GTSF1L, CCDC9, GTF2IP20, PERM1, RNF148, DCAF6, ADAM6, OR11K1P, MB, CRAT, TXLNB, PRM3, TPPP2, LMNTD2, C10orf71, RP11-486O13.5, PPP1R3C, RP11-24M17.5, FNDC8, PACSIN3, SGCA, SPEM1,
THRA, PPP1R12C, MFN2, CTB-134H23.2, CKM, SOFU1, SYPL2, CTC-441N14.4, NFE2L1, CKMT2, TBC1D29P, SPANXN5, IQCF4P, SPACA4, PRKACA, SRL, RP11-244K5.6, SAMD4A, CMYA5, DES, RP11-727F15.14, ACTRT2, C22orf46P, DAAM2, PLPP7,
TRDN, FITM1, PHF2, PPM1J, ITGA7, SVIL, SPATA31F2P, MYOM3, HOMER2P1, KLHL38, RP11-1023L17.2, PRNT, TRIM42, PYGM, BIN1, FXYD1, CTA-246H3.8, TBC1D3G, XIRP2, ENO3, RP11-266L9.3, LAMB2, CCDC196, FAM209A, ARHGAP35,
STPG3, CACNA1S, MYADML2, MAP7D1, ADSS1, TSSK2, GARIN1A, RYR1, ACO2, LRP1, CASQ1, ACKR5, PLEKHM2, SPATA31A1, NFIC, CTIF, PIP5K1C, GOLGA8O, H1-9P, ELOA2, SPATA31A5, RP11-147L13.7, CRISP2, MYOZ1, SYNM,
PRSS37, COX6A2, ASB10, PHF7, FBXO40, SGCG, NT5C1A, SLN, SMCO1, ASPDH, SPATA31C2, TBC1D3P2, ZMYND15, TMCO2, PEBP4, RP4-816N1.8, ALPK3, HPCA, C21orf140, HRC, NACC2, RP11-15B24.3, CSRP3, OR7E101P, TBC1D3P1,
RPL3L, OXCT2, TMEM191B, ZNF358, CLPB, LRRC14B, ACTL7A, RP11-384K6.6, UBE2U, KIF13A, FHL5, ARHGEF17, IPO13, TNS2, GOLGA6C, CDK11A, KLHL40, OPTN, MYO18A, TEF, RNASEH1P2, PDLIM3, SMTNL1, ZSWIM9, KCNJ12
